GO term: palmitoyl hydrolase activity
Species: Danio rerio
Database: Gene Ontology annotations
Description: Catalysis of a hydrolase reaction that removes a palmitoyl moiety from some substrate.
Identifier: GO:0098599
Parent terms: is a hydrolase activity
Child terms with annotated genes: palmitoyl-(protein) hydrolase activity (10)
Aspect: molecular function
Evidence codes: IBA biological aspect of ancestor

Genes annotated directly (2):
- ppt2a.3 (palmitoyl-protein thioesterase 2a, tandem duplicate 3): enables, IBA
- ppt2a.1 (palmitoyl-protein thioesterase 2a, tandem duplicate 1): enables, IBA

Further genes annotated to more specific terms (10):
- desi1b (desumoylating isopeptidase 1b)
- abhd17ab (abhydrolase domain containing 17A, depalmitoylase b)
- abhd13 (abhydrolase domain containing 13)
- desi2 (desumoylating isopeptidase 2)
- abhd10a (abhydrolase domain containing 10, depalmitoylase a)
- abhd17c (abhydrolase domain containing 17C, depalmitoylase)
- abhd17aa (abhydrolase domain containing 17A, depalmitoylase a)
- abhd10b (abhydrolase domain containing 10, depalmitoylase b)
- cln5 (CLN5 lysosomal BMP synthase)
- lyplal1 (lysophospholipase like 1)
